cardiac muscle cell action potential
Mus musculus, Gene Ontology annotations

An action potential that occurs in a cardiac muscle cell.

Identifier: GO:0086001
Parent terms: is a action potential
Child terms with annotated genes: cardiac muscle cell action potential involved in contraction (33); membrane depolarization during cardiac muscle cell action potential (15); membrane repolarization during cardiac muscle cell action potential (15); SA node cell action potential (7); AV node cell action potential (6); Purkinje myocyte action potential (3); bundle of His cell action potential (5)
Aspect: biological process
Evidence codes: IEA electronic annotation; IMP mutant phenotype; ISO sequence orthology; ISS sequence or structural similarity

Genes annotated directly (4):
- Pkp2 (plakophilin 2): involved in, ISO; IEA
- Kcnj2 (potassium inwardly-rectifying channel, subfamily J, member 2): acts upstream of or within, IMP PMID:15581370
- Kcnd2 (potassium voltage-gated channel, Shal-related family, member 2): involved in, ISS; ISO
- Dmd (dystrophin, muscular dystrophy): involved in, IMP PMID:20080623; IMP PMID:21677768

Further genes annotated to more specific terms (37):
Nedd4l Kcnj5 Cacna1c Gja5 Gpd1l Trpm4 Scn3b Camk2d Scn4b Hcn4 Scn1a Kcne5 Ank3 Scn1b Kcne1 Ank2 Snta1 Kcnq1 Nup155 Kcnj8 Ryr2 Kcne3 Scn2b Dlg1 Sptbn4
Kcne2 Cacna1d Kcna5 Kcne4 Cacnb2 Kcnh2 Kcnn2 Cav3 Scn10a Cacna2d1 Scn5a Kcnd3
